Organism: Homo sapiens
Source: ChEA3, ARCHS4 co-expression library
Content: the 300 genes whose expression follows the factor's most closely across public RNA-seq samples

Co-expressed genes (300):
ERVV-1, ERVV-2, PGF, LGALS16, CGA, MSX2, PRR9, DLX3, MRGPRX1, CCNE1, OVOL1, TBX3, TEAD3, ERVFRD-1, TFAP2C, GATA2, HAND1, CGB8, CRYBG2, ANGPT4, JUP, DACT2, MUC15, CGB3, TINAGL1,
FOXO6, XAGE2, XAGE3, FHDC1, NR2F6, PKP3, CGB5, KRT18, OPN3, VGLL1, RBBP8NL, CCKBR, CDC42BPG, SPINT1, CGB7, EPS8L1, STS, HSD3B1, WNT6, NLRP2, GRHL1, CYP11A1, SACK1H, SLC13A4, PDIA3,
VWA1, HIC2, NEURL1, EPS8L2, ZNF750, KRT23, ERVW-1, PRSS8, EPHB4, CYP19A1, SLC9A1, RHOBTB1, LSR, DAG1, ATP6V1B1, NFE2L3, MPZL1, SLC2A1, KRT19, GRAMD2A, GRHL3, LAMA5, F11R, ISM2, ARID3A,
TMEM54, CDH1, NHSL3, SIGLEC6, NECTIN2, KANK4, DLX4, BCL9L, PWWP2B, ST14, GADD45G, HSPB8, ESRP2, CNOT12, NECTIN4, GNA12, DVL3, MICALL1, LARGE2, SLC5A6, KLRG2, DLG5, DSC2, CAPN1, ENDOU,
GPR32, SLC3A2, RHOU, PTPRF, LGALS13, SGPP1, GJA5, KRT8, GATA3, RAD23B, SLC4A2, PTPRU, AXIN2, BAMBI, PRKCZ, RAB25, WNT11, SDC1, NIBAN2, GPR78, PKP2, CEP85, FOXI3, SLC40A1, TJP3,
DOCK9, CTNND1, TINCR, LYPD3, TRIM28, CTSV, KRT16P3, GIPC1, ESRRA, TRIML1, SLC1A5, PABPC1, FURIN, SSH3, WWC1, ESRP1, ABCG2, NECTIN1, ARHGEF16, EIF4G1, CLDN7, ELMO3, BCAR1, KLF5, MDFI,
CORO1B, TNFRSF21, FOXO4, PERP, AADAT, SH3GLB2, ITGB4, CDC42EP1, CEBPA, AGRN, DSG2, ABTB2, DSP, BAIAP2L1, P4HB, RPS6KA4, LRRC59, ZDHHC5, GRHL2, PLCB3, AMOTL2, CDH3, IGSF3, DDB1, GSE1,
RHBDF1, EPAS1, TFAP2A, SMARCD2, HSD17B1, TYRO3, MMP15, BCAM, GJB3, DOK4, GREM2, PHLDA2, CLIC3, VTCN1, MYH14, TJP2, DNMT3L, PPP1R13L, MNMIP1, MOGS, HDGF, SEMA3F, NOS2, SLC49A4, SLC2A3,
PGAP6, MYBL2, ANKS1A, PCDH1, SEMA4C, ADAMTS19, LY6G6C, EIF3B, ATP6V1C2, CNNM4, B3GNT3, SLC52A2, TRAF4, AKT1S1, JPT2, RAB3IL1, SAPCD2, GANAB, NET1, TRIM29, SERINC2, CBLC, CEP170B, AP1S1, CTNNA1,
JAG2, CPZ, S100P, PPM1B, VARS1, EZR, SCRIB, STARD10, TMPRSS13, IGF2, TEAD4, LMNB2, EPN3, FUT4, SH2D4A, DAB2, MAFK, ERF, A4GALT, TDRP, TMEM184B, CANT1, DUSP5, ARHGAP23, EPPK1,
ERBB2, GET4, SLC7A8, PROM2, MIDN, ACTN4, TRAF7, FIBCD1, CAMSAP3, FREM2, PAK4, PSG6, SLCO2A1, PTGES, SLC39A7, YKT6, KSR1, SPINT2, NACC1, HNRNPAB, PAPOLA, MRGPRX3, SND1, EVPL, ULK1,
GATAD2A, MARK2, CDX1, SMG5, ANXA8L1, KIFC1, ADAM15, TM9SF3, HYOU1, ITPKC, TSPAN15, DNAJC15, FLNB, AIF1L, P2RY6, CLDN4, SACK1G, GCN1, RRBP1, CLUH, PPARD, PLEKHG6, PTK7, PSG9, SMAGP

Transcription factor: SP6 (Sp6 transcription factor)
